adrenal gland disease
Saccharomyces cerevisiae S288C, Alliance of Genome Resources disease annotations

An endocrine system disease that is located in the adrenal gland.

Identifier: DOID:9553
Synonyms: adrenal gland diseases
Parent terms: is a endocrine system disease
Child terms with annotated genes: congenital adrenal hyperplasia (3); adrenal cortex disease (10); Adrenal Gland Neoplasms (3); Adrenal Insufficiency (9)
Evidence codes: IEA electronic annotation

Associated genes (1):
- MEP2 (ammonium permease MEP2): marker via orthology, IEA based on Rhcg (Rno)

Further genes annotated to more specific terms (20):
FRE8, POX1, NCP1, TPK1, ELO1, PTP1, PXA1, ELO2, ELO3, PDE2, TPK2, PEX5, PEX9, TPK3, PEP4, AIM14, FMS1, FRE5, PXA2, POL2
